Curated Gene Ontology annotations of one organism
Evidence codes: EXP inferred from experiment

extracellular region (cellular component, GO:0005576)
- P0DQK3 (Ranatuerin-2SPa): located in, EXP PMID:15556063
- P0DQJ9 (Brevinin-1SPa): located in, EXP PMID:15556063
- P0DQK8 (Brevinin-2-related peptide): located in, EXP PMID:15556063
- P0DQK2 (Brevinin-1SPd): located in, EXP PMID:15556063
- P0DQK7 (Temporin-1SPc): located in, EXP PMID:15556063
- P0DQK5 (Temporin-1SPa): located in, EXP PMID:15556063
- P0DQK6 (Temporin-1SPb): located in, EXP PMID:15556063
- P0DQK4 (Ranatuerin-2SPb): located in, EXP PMID:15556063
- P0DQK0 (Brevinin-1SPb): located in, EXP PMID:15556063
- P0DQK1 (Brevinin-1SPc): located in, EXP PMID:15556063

Organism: Lithobates septentrionalis
